Organism: Canis lupus familiaris
Source: Gene Ontology annotations
Aspect: molecular function
Evidence codes: IBA biological aspect of ancestor; IEA electronic annotation; ISS sequence or structural similarity

Genes annotated directly (6):
- AR (androgen receptor): enables, ISS
- VCL (vinculin): enables, IBA
- DCHS2 (dachsous cadherin-related 2): enables, IBA
- APC2 (APC regulator of WNT signaling pathway 2): enables, IEA; IBA
- MRPL17 (mitochondrial ribosomal protein L17): enables, IBA
- APC (APC regulator of WNT signaling pathway): enables, IEA; IBA

Genes annotated directly: enables, IEA (57):
FAT3, RUVBL2, BCL9L, FOXO1, HDAC6, SKP1, PTPRJ, SOX17, CDHR5, BCL9, CALCOCO1, PTEN, TBL1XR1, SUFU, SALL1, SPECC1L, AMER1, CHD8, FOXO3, CTNNA2, NHERF2, DACT2, CXADR, CDH3, DACT1,
PTPRU, EP300, NHERF1, CDH6, FAT4, ADNP, AMER3, TCF7L2, LZIC, CDH15, DVL1, PRKN, ESR1, GLI3, MED12L, SMAD7, CSNK2A1, SOX30, CDH17, LOC479600, CTNNA1, CDH16, TAX1BP3, FOXO4, PIN1,
AMER2, GJA1, TRPC4, PSEN1, KDM6B, SETD1A, LEF1

Genes annotated directly: enables, IBA; IEA (26):
CDH4, CDH7, CDH10, CTNNA3, CDH5, CDH11, CDH13, CDH9, CDH1, AJAP1, CDH20, CDH12, CDH23, GSK3B, CDH26, AXIN1, CDH22, LOC102154778, CDHR1, CDH19, CDH18, CDH24, CDH8, CDH2, AXIN2,
LOC489647

GO term: beta-catenin binding
Binding to a catenin beta subunit.
Identifier: GO:0008013
Parent terms: is a protein binding
